Compound: chlorpromazine
Species: Homo sapiens
Database: DSigDB
Evidence: approved drug, ChEMBL activity

Targets (7):
- CYP2C9 (cytochrome P450 family 2 subfamily C member 9)
- CYP2D6 (cytochrome P450 family 2 subfamily D member 6 (gene/pseudogene)): AC50 158.49 nM; Potency 398.1 nM; Potency 158.5 nM; AC50 398.11 nM
- IDH1 (isocitrate dehydrogenase (NADP(+)) 1): Potency 15848.9 nM
- TP53 (tumor protein p53): Potency 10000.0 nM
- CYP3A4 (cytochrome P450 family 3 subfamily A member 4)
- CYP1A2 (cytochrome P450 family 1 subfamily A member 2): AC50 1000.0 nM; AC50 3981.07 nM
- THPO (thrombopoietin): Potency 12589.3 nM
